regulation of transcription-coupled nucleotide-excision repair
Rattus norvegicus, Gene Ontology annotations

Any process that modulates the frequency, rate, or extent of the nucleotide-excision repair process that carries out preferential repair of DNA lesions on the actively transcribed strand of the DNA duplex. In addition, the transcription-coupled nucleotide-excision repair pathway is required for the recognition and repair of a small subset of lesions that are not recognized by the global genome nucleotide excision repair pathway.

Identifier: GO:0090262
Parent terms: is a regulation of nucleotide-excision repair
Regulates: regulates transcription-coupled nucleotide-excision repair
Aspect: biological process
Evidence codes: IEA electronic annotation; ISO sequence orthology

Genes annotated directly (1):
- Ercc8 (ERCC excision repair 8, CSA ubiquitin ligase complex subunit): involved in, IEA; ISO
